STARD13-AS (STARD13 antisense RNA)
Homo sapiens, LncTarD

Positively regulated targets (1):
- E-cadherin: Colorectal cancer, cell cycle(+);cell proliferation(+);cell migration(+);cell invasion(+);apoptosis process(-); PMID 31807011

Negatively regulated targets (4):
- vimentin: Colorectal cancer, cell cycle(+);cell proliferation(+);cell migration(+);cell invasion(+);apoptosis process(-); PMID 31807011
- N-cadherin: Colorectal cancer, cell cycle(+);cell proliferation(+);cell migration(+);cell invasion(+);apoptosis process(-); PMID 31807011
- Cyclin E: Colorectal cancer, cell cycle(+);cell proliferation(+);cell migration(+);cell invasion(+);apoptosis process(-); PMID 31807011
- Cyclin D: Colorectal cancer, cell cycle(+);cell proliferation(+);cell migration(+);cell invasion(+);apoptosis process(-); PMID 31807011
